cation channel complex
Homo sapiens, Harmonizome dataset GO Cellular Component Annotations 2023

An ion channel complex through which cations pass. (Gene Ontology, GO_0034703)

Link: http://amigo.geneontology.org/amigo/term/GO:0034703
Set type: cellular component
Association: gene-cellular component associations from curated gene annotations
Measurement: association by literature curation

Genes (54):
AKAP6 AKAP9 ATP2A1 CALM1 CALM2 CALM3 CASQ2 CNGA1 CNGA2 CNGA3 CNGA4 CNGB1 CNGB3 FKBP1B HTR3A HTR3B HTR3C HTR3D HTR3E KCNA5 KCNA6 KCNAB1 KCNIP2 KCNK1 KCNK4
MCU MCUB MICU1 MICU2 ORAI1 PDE4D PKD1 PKD1L1 PKD1L3 PKD2 PKD2L1 PRKACA PTPA RYR1 RYR2 RYR3 SCN2A SCNN1A SCNN1B SCNN1D SCNN1G TRPC1 TRPC3 TRPC4 TRPC5
TRPC6 TRPM2 TRPM4 UNC80
